# abnormal sixth pharyngeal arch artery morphology

Organism: Mus musculus
Source: Mouse Genome Informatics, Mammalian Phenotype annotations of single-gene genotypes

any structural anomaly of the vessels formed within the sixth pair of branchial arches in embryogenesis

Genes whose perturbation gives this phenotype (9):
- Nrp1 (neuropilin 1): Nrp1<tm1Hfu>/Nrp1<tm1Hfu> PMID:10518505
- Chd7 (chromodomain helicase DNA binding protein 7): Chd7<Gt(RRR136)Byg>/Chd7<+> PMID:19855134; Chd7<Gt(XK403)Byg>/Chd7<+> PMID:19855134
- Mrtfb (myocardin related transcription factor B): Mrtfb<tm1Eno>/Mrtfb<tm1Eno> PMID:16204380
- Vegfa (vascular endothelial growth factor A): Vegfa<tm1Pec>/Vegfa<tm1Pec> PMID:12539040; Vegfa<tm4Pec>/Vegfa<tm4Pec> PMID:12539040
- Plxnd1 (plexin D1): Plxnd1<tm1Joe>/Plxnd1<tm1Joe> PMID:15239958
- Ece1 (endothelin converting enzyme 1): Ece1<tm1Reh>/Ece1<tm1Reh> PMID:9649553
- Pax3 (paired box 3): Pax3<Sp-1H>/Pax3<Sp-1H> PMID:2619088
- Pitx2 (paired-like homeodomain transcription factor 2): Pitx2<tm1Hmd>/Pitx2<tm1Hmd> PMID:17994097
- Ednra (endothelin receptor type A): Ednra<tm1Ywa>/Ednra<tm1Ywa> PMID:9649553

Further genes annotated to more specific terms (9):
B9d2, Prrc2b, Rdh10, Rpgrip1l, Sh3pxd2a, Smg9, Tbx1, Tbx2, Traf6

Identifier: MP:0006355
Synonyms: abnormal sixth aortic arch; abnormal sixth branchial arch artery morphology; abnormal sixth PAA
Parent terms: is a abnormal pharyngeal arch artery morphology; is a abnormal sixth pharyngeal arch morphology
Child terms with annotated genes: persistent right 6th pharyngeal arch artery (9); absent sixth pharyngeal arch artery (2)
